Disease: actinic keratosis
Species: Homo sapiens
Database: Alliance of Genome Resources disease annotations
Description: White or pink lesions on the arms, hands, face, or scalp that arise from sun-induced DNA DAMAGE to KERATINOCYTES in exposed areas. They are considered precursor lesions to superficial SQUAMOUS CELL CARCINOMA.
Identifier: DOID:8866
Synonyms: actinic (solar) keratosis; actinic keratoses; senile hyperkeratosis; SK - solar keratosis; solar keratosis
Parent terms: is a pre-malignant neoplasm; is a keratosis
Evidence codes: IAGP association of genotype and phenotype; IEP expression pattern

Associated genes (4):
- CYP26A1 (cytochrome P450 family 26 subfamily A member 1): marker, IEP PMID:22179182
- KNSTRN (kinetochore localized astrin (SPAG5) binding protein): implicated, IAGP PMID:30972880
- OCA2 (OCA2 melanosomal transmembrane protein): implicated, IAGP PMID:24617981
- TGFB1 (transforming growth factor beta 1): marker, IEP PMID:9274625
